GO term: positive regulation of autophagy of mitochondrion
Species: Sus scrofa
Database: Gene Ontology annotations
Description: Any process that activates or increases the frequency, rate or extent of mitochondrion degradation by autophagy.
Identifier: GO:1903599
Synonyms: up regulation of mitophagy; up-regulation of mitophagy; upregulation of mitophagy
Parent terms: is a positive regulation of autophagy; is a regulation of autophagy of mitochondrion
Regulates: positively regulates autophagy of mitochondrion
Child terms with annotated genes: positive regulation of mitophagy (15)
Aspect: biological process
Evidence codes: IEA electronic annotation

Genes annotated directly (1):
- CAMKK2 (calcium/calmodulin dependent protein kinase kinase 2): involved in, IEA

Further genes annotated to more specific terms (15):
- AMBRA1 (autophagy and beclin 1 regulator 1)
- ATP5IF1 (ATP synthase inhibitory factor subunit 1)
- CDC37 (cell division cycle 37, HSP90 cochaperone)
- DELE1 (DAP3 binding cell death enhancer 1)
- EIF2AK1 (eukaryotic translation initiation factor 2 alpha kinase 1)
- GDF1 (growth differentiation factor 1)
- HDAC6 (histone deacetylase 6)
- HK2 (hexokinase 2)
- HTT (huntingtin)
- MUL1 (mitochondrial E3 ubiquitin protein ligase 1)
- PINK1 (PTEN induced kinase 1)
- SLC25A4 (solute carrier family 25 member 4)
- SLC25A5 (solute carrier family 25 member 5)
- TOMM7 (translocase of outer mitochondrial membrane 7)
- UBE2A (ubiquitin conjugating enzyme E2 A)
